Gene set: endarterectomy
Species: Homo sapiens
Database: Harmonizome dataset GeneRIF Biological Term Annotations
Set type: biological term
Association: gene-biological term associations from literature-supported statements describing functions of genes
Measurement: association by literature curation

Genes (19):
MMP2, MBL2, MMP9, ENO2, SERPING1, NOS2, CXCL8, C3, CD36, CFH, LEP, FABP3, C5, SRA1, PLIN2, CALCA, HAMP, LEPR, APOE
